Gene list: HCC1588
Species: Homo sapiens
Database: Harmonizome dataset CCLE Cell Line Gene Expression Profiles
Description: cell line derived from lung (Cancer Cell Line Encyclopedia)
Set type: cell line
Association: gene-cell line associations by differential expression of gene across cell lines
Measurement: gene expression by microarray

High expression (429):
CASP5, SLC5A1, ATP10B, FEM1C, LINC03040, PIP5K1B, CYP2J2, CRYBG2, CD300LD-AS1, RAB25, KLK1, IFT88, IL33, CDH17, GNPAT, RSPH1, HMCN2, MISP, BCL2L14, SH3TC2, SPATA6L, NOX1, TIGD6, COG3, LRRC66,
SPINK4, SPRR2A, DEFA6, SEC16B, PRSS3, IFRD1, KIZ, FUT3, CLDN4, GCC2, LRRC75A, PCCA, USP6NL, MYO5B, APOBEC1, LENG9, GNE, NDFIP1, DEFA5, FCGBP, ZNF117, CAPN8, DIO3OS, PLEKHA6, ARRDC4,
VILL, IGFL2, CLDN3, VWA8, TRPM5, NOSTRIN, PTPN3, CLDN7, PPARA, SECISBP2, KLK10, EPS8L3, MUC3A, BATF2, GSKIP, ALG14, MARVELD2, SEMG1, C9orf152, CEACAM8, SPRR1A, ELF3, SLC35D2, LOC730102, POLR1D,
TMEM92, GPA33, RAB11FIP1, SLC28A3, PLCD3, GFPT1, MYO1D, CTSE, CASC2, PPP1R12B, LYRM1, AOAH, PTPRH, TXNIP, CFAP263, CYP39A1, BCL2L15, TRMT10A, TOR2A, TSPEAR, ADAP1, TAF7, THG1L, RNF170, KRT20,
HSD17B4, GPR35, HSDL2, CYP3A5, MYH4, USH1C, MUC2, PCSK7, DENND4C, MUC20, SPATA18, SHROOM3, ZNF485, SPATA12, TSPAN8, REG3A, TMC7, ABITRAM, COG5, MIPEP, SPNS2, LOC100505938, TJP3, LURAP1L, ZNF442,
CLYBL, CRYL1, SLC37A1, MUC13, LAD1, CAPN5, CGN, ABHD2, LOC100506860, LEMD1, CMTR2, C9orf85, GOLGA1, FAIM2, HSD3B1, BCL10, TMPRSS2, MICU2, SHF, TMEM182, ERN2, ACSM3, LIPH, SLC7A1, FSAF1,
LOC100505782, CCDC51, KRT12, STK24, GBA2, GTF2F2, ACSL5, ZFP3, SLC44A3, VIPR1, ABHD13, HDHD3, PSORS1C1, DTX2, SLU7, SLC17A4, GRTP1, TSC22D1, EFNB1, VPS4B, GPX2, PALD1, KLK3, TMEM80, KCNV1,
VDR, TMC4, DNAJA2, TSPAN15, SERINC5, TRIM15, DCTN4, BCLAF3, TRIM31, CACNA1C, LINC00545, DKK4, CDC42EP5, MSH3, ARHGAP32, TMEM87B, PLEKHM1, TST, ARHGAP27, IL20RA, ANKH, TRIM4, MYO7B, MYH14, ADGRF4,
ZNF140, LCOR, TM9SF3, OSBPL7, C1orf210, FAM120A, TPRN, RAD50, DPEP1, CANT1, MFSD6, LACC1, TFF3, CLCN3, LY75, ZFP62, CEMIP2, TMEM45B, ANKRA2, GUCA2A, EEPD1, CNKSR1, RNF6, BIK, HCN1,
FASLG, PTRH1, KCNQ1, DGKQ, PIK3C2B, SEMA4G, CALML4, MYL12A, MANSC1, FAAH, DNAJC15, ALG5, ARRDC1, LMO7, NDFIP2, TNFSF15, AK3, LOC100288152, SNHG29, PRSS1, ABHD17C, SLC12A2, PRR9, HTATSF1P2, NUDT13,
DAB2IP, B3GALT5, WNK2, LCE1B, PRSS3P2, MACC1, CLDN12, FBXL14, LRCH1, FUT2, MYO1A, PROSER1, HEPH, CES2, SH3BGRL2, RPTN, ANKRD10, TM9SF2, ARHGEF10L, ADRA2A, CDX1, FABP1, CLIC1, UNC13B, PATJ,
BFSP1, TP53AIP1, CYSTM1, ATP7B, LCN15, ERCC6L2-AS1, SMIM2-AS1, KLK15, ZNRF3, PIWIL2, FOXA3, IFT172, TMED6, VSNL1, RAB11A, PIWIL4, CLIC5, IYD, KDM7A, KIF13B, CCL24, OVGP1, GCNT3, SLC6A20, KLK12,
MEP1A, FSIP2, FAM169A, CCDC170, TEP1, LAMTOR3, CPO, ABCB1, PCDHB15, GOLPH3L, HNF4G, LMTK3, LNX2, ZDHHC20, CLDN23, DUSP18, CEACAM5, EDAR, NAA35, SURF6, PMFBP1, LRATD1, HOXB9, MLEC, TMEM139,
STX19, MTMR6, CAPN1, KLHL9, SLC25A25, RBP2, PLGRKT, LCN2, TSPAN1, GGT6, CRB2, B3GNT8, S100P, TRABD2A, AIFM2, SPATA13, PHGR1, LOC100652770, TPT1, CLDN2, GUCY2C, EXOSC8, PHYKPL, SPRR3, SIAE,
CYP4X1, ZNF562, EVPL, LRRC36, INPP1, NEBL, CLRN3, MTIF3, CLIP2, CYP4F12, DNAI4, COX20, PRR5L, GPR15LG, ANKRD40CL, GLB1L2, TM4SF20, PNLIPRP2, SH3YL1, N4BP2L2, MAP3K8, MTMR11, ECPAS, COLGALT2, RETSAT,
PLS1, KRTCAP3, CMTM6, PPP1R1B, FGF20, ANKRD22, EPRS1, MST1R, MUC17, UGT2B15, CAPN9, SMIM3, TDRD6, RAB14, DUSP16, GOLT1A, RUBCNL, PRDM4, OLFM4, EFNA3, LIAS, ICA1, TSGA10, KCNE3, SPRYD7,
SAMD5, PERP, LRRC19, BSPRY, PAFAH2, CUL4A, EFNB2, IARS1, SMIM15, TMC5, SLC46A3, ILDR1, DIP2C-AS1, MOGAT3, REG4, TMEM51-AS1, NIPAL2, COL17A1, TMEM125, CYB5B, CXCL3, FUT1, FAT1, ETHE1, ZBTB7C,
LRRC31, B3GNT3, ASCL2, BKGD

Low expression (282):
HFM1, RFPL1S, NIF3L1, DKFZp434L192, GLB1L3, TUBB, LINC01550, ZNF876P, MNAT1, LOC284950, PRPS1, ZBTB16, CHGB, SLC22A24, ZNF350, PHKG1, RAB39B, ZNF274, PAQR7, ZNF221, ZNF280A, VBP1, RUSC2, CFL2, CNTN3,
HAO1, MPHOSPH9, EID2B, RYR2, CNPY4, DNAH8, PGBD1, CAPZA3, CIP2A, SOAT1, DZIP3, HP1BP3, ABCD1, UROD, ZNF718, MAP3K3, LINC01618, TRAJ41, FCN2, EDARADD, ITIH1, WDCP, SYNE4, SPACDR, ZDHHC17,
PUDP, PHKG2, EPHA8, MNMIP1, H1-1, ALG10B, IL18BP, TMEM132C, PHTF2, CYP11B1, SLC38A4, RFTN2, MFAP3L, SKIL, P2RX2, HYCC1, DYNLL2, ASXL1, OXT, LRRC45, FNBP1, GRAMD1A, TRPM1, EIF2B1, LINC01816,
TMCC2, FNDC7, LOC100505727, PIP4K2B, USP13, ALKBH6, COL14A1, SLC15A4, PLAC9, FOXL2, ARL6, ZMYM3, CT83, TRAV30, SGO2, XIRP2, SLC4A4, C18orf54, HK1, NRSN2, BRDT, GNAS, SCUBE3, PTPN1, POLE2,
RNF217-AS1, TTBK2, GABRB1, ENPP6, LOC100506844, SNAPC1, THBS2, LOC100507165, SKA2, SCPEP1, PSG9, BIRC5, PPP2R5D, SHISA7, KRABD3, ZNF14, HAT1, ATF2, MCHR2, FES, CCDC150, C22orf42, SV2B, KDM1A, ARHGEF10,
MYBL1, PGP, ZBBX, ANKRD2, GLIS1, TUBA1B, RPA1, LOC541472, DNMT3B, PHTF1, DGKG, PRR16, FADS1, SMC4, FKBP1B, ANKRD26, GLB1L, ERCC3, TMEM108, KATNAL1, CAV3, NUMBL, KAAG1, HCCAT5, DUSP26,
TMEM207, LOC100289092, M1AP, FAM186A, DHH, SLC17A6, OXCT1, CPNE1, CENPI, NKX2-3, SDS, JMJD6, USP48, COMMD4, TRIM42, JADE1, UQCC2, DIO2, PDZD2, TEX13B, GPR82, CENPC, CENPW, BLTP3B, COMMD7,
BAD, NDRG4, LRCH2, POFUT1, AURKA, DNAJB5, PLCG1, TPTE, SNRNP25, SRMS, BBX, NTF3, FXR1, SOD1, S1PR1, CENPE, SIAH3, RPP30, GHRL, ECI2, HPRT1, DUSP19, P3H1, TUBG1, LPAR4,
KDR, CNOT9, SKIC2, CHST12, CD180, RNASEH2A, ABCC4, HECTD2, KPNA5, VAMP1, NAALADL1, PRRG3, USP6, EID1, PRMT6, ABI3BP, CHST14, TMOD2, MYO5A, FRMD6-AS1, RAC3, MRPL14, FAM229B, CFAP299, GJB6,
COL6A3, TRAFD1, ANK1, VSTM4, ARL13B, MYL6B, MLLT11, DNAJB7, TXNDC2, ZFYVE9, ZNF529, QKI, TSPAN4, GAB4, CCDC85A, CDC27, LOC100505920, CHST9, OR2F2, CENPT, INSL5, OR4N4, PSG5, PLCZ1, SYCE2,
ZNF512B, CIMAP1A, CFAP95, OGFRL1, DCDC2B, LY6S-AS1, CLEC10A, GDF10, CDCA3, SPATS2, SLC32A1, EDDM3B, NEIL3, COQ10A, GET4, GKN1, WDR54, OTUD7A, STARD9, GTF3C1, ADGB, EID2, CMTM1, AP3B2, LOC645321,
RASGRP4, KIF3C, ELOVL5, TUBG2, TNFRSF8, COX8C, SCN4B
